# PEX2 (peroxisomal biogenesis factor 2) (part 2 of 3)

Organism: Homo sapiens
Source: TFLink, small- and large-scale evidence

Targets, continued:
GPAT4, GPATCH11, GPATCH2, GPATCH4, GPATCH8, GPBAR1, GPBP1L1, GPC1, GPD1, GPD1L, GPD2, GPER1, GPHN, GPHRA, GPI, GPM6B, GPN1, GPN2, GPN3, GPR107, GPR132, GPR137, GPR137B, GPR151, GPR157,
GPR160, GPR161, GPR162, GPR18, GPR21, GPR42, GPR68, GPRASP1, GPRASP2, GPRASP3, GPRC5A, GPRC5C, GPS1, GPS2, GPSM1, GPSM3, GPT, GPX1, GPX2, GPX3, GPX4, GPX7, GRAMD1A, GRAMD1B, GRAMD2A,
GRAMD4, GRAP2, GRB2, GRHL1, GRHPR, GRIFIN, GRIN1, GRIN2C, GRINA, GRIPAP1, GRK2, GRK4, GRK6, GRM2, GRM3, GRM4, GRN, GRPEL1, GRPEL2, GRWD1, GSDMA, GSDMB, GSDMD, GSE1, GSK3A,
GSK3B, GSN, GSPT1, GSR, GSTA4, GSTM3, GSTO1, GSTO2, GSTZ1, GTF2A1, GTF2A2, GTF2B, GTF2E2, GTF2F1, GTF2H1, GTF2H4, GTF2I, GTF3C1, GTF3C2, GTF3C3, GTF3C5, GTF3C6, GTPBP1, GTPBP10, GTPBP2,
GTPBP3, GTPBP4, GTPBP8, GTSE1, GUCA1B, GUCD1, GUF1, GUK1, GUSB, GVQW3, GXYLT1, GYG1, GYS1, GZF1, GZMB, GZMM, H1-4, H2AC11, H2AC12, H2AC14, H2AC18, H2AC20, H2AC21, H2AC25, H2AC4,
H2AC6, H2AC7, H2AJ, H2AZ2, H2BC11, H2BC12, H2BC13, H2BC14, H2BC15, H2BC17, H2BC18, H2BC21, H2BC26, H2BC3, H2BC4, H2BC5, H3-3A, H3C1, H3C15, H4C1, HACD2, HACD3, HACD4, HACE1, HADH,
HAGH, HAGHL, HAL, HAMP, HAPLN1, HAPLN2, HAPSTR1, HARS2, HAT1, HAUS2, HAUS3, HAUS4, HAVCR1, HAX1, HBP1, HBS1L, HCFC1, HCFC1R1, HCLS1, HCN3, HCRT, HCRTR1, HDAC1, HDAC10, HDAC2,
HDAC3, HDAC4, HDAC5, HDAC7, HDAC9, HDDC2, HDGF, HDHD2, HDLBP, HEATR1, HEATR3, HEATR4, HEATR5A, HEATR5B, HEATR6, HECA, HECTD1, HECTD3, HECTD4, HECW1, HELLS, HELQ, HELZ2, HEMK2, HENMT1,
HERC2, HERC3, HERC6, HERPUD1, HERPUD2, HES1, HES4, HEXA, HEXD, HEXIM1, HEXIM2, HEYL, HFM1, HGFAC, HGH1, HGS, HGSNAT, HHAT, HHATL, HHEX, HHIP, HHIPL1, HIBCH, HID1, HIF1A,
HIGD1A, HIGD1B, HIGD2A, HIKESHI, HILPDA, HINFP, HINT1, HINT2, HINT3, HIP1, HIP1R, HIPK1, HIPK3, HIRA, HIRIP3, HIVEP2, HJURP, HK1, HK2, HK3, HLA-B, HLA-DMA, HLX, HM13, HMBOX1,
HMBS, HMCES, HMG20A, HMG20B, HMGA1, HMGA2, HMGB1, HMGB2, HMGCL, HMGCR, HMGCS1, HMGCS2, HMGN1, HMGN2, HMGN4, HMGXB3, HMGXB4, HMMR, HNF4G, HNRNPA0, HNRNPA1, HNRNPA2B1, HNRNPA3, HNRNPAB, HNRNPC,
HNRNPD, HNRNPDL, HNRNPF, HNRNPH1, HNRNPH3, HNRNPK, HNRNPL, HNRNPM, HNRNPR, HNRNPU, HNRNPUL1, HNRNPUL2, HNRNPUL2-BSCL2, HOMER1, HOMER2, HOMER3, HOMEZ, HOOK2, HOOK3, HORMAD1, HOXA1, HOXA10, HOXA11, HOXA13, HOXA2,
HOXA4, HOXA6, HOXA9, HOXB5, HOXB6, HOXB7, HOXB9, HP1BP3, HPCAL1, HPCAL4, HPRT1, HPS1, HPS4, HR, HS3ST4, HS3ST5, HS6ST1, HSBP1, HSBP1L1, HSD11B1L, HSD11B2, HSD17B1, HSD17B11, HSD17B12, HSD17B8,
HSD3B7, HSDL1, HSF1, HSF2, HSH2D, HSP90AA1, HSP90AB1, HSP90B1, HSPA14, HSPA1A, HSPA1B, HSPA2, HSPA4, HSPA4L, HSPA5, HSPA6, HSPA8, HSPA9, HSPB1, HSPB9, HSPBP1, HSPD1, HSPE1, HSPE1-MOB4, HSPG2,
HTATIP2, HTR5A, HTRA2, HTRA4, HTT, HUS1, HUWE1, HVCN1, HYAL2, HYAL3, HYCC2, HYI, HYKK, HYLS1, HYOU1, HYPK, IAH1, IARS1, IBA57, ICA1L, ICAM3, ICE2, ID2, ID3, IDE,
IDH1, IDH2, IDH3B, IDI1, IDS, IER2, IFFO1, IFI16, IFI30, IFI35, IFITM10, IFITM3, IFITM5, IFNA5, IFRD1, IFRD2, IFT122, IFT172, IFT20, IFT22, IFT25, IFT27, IFT38, IFT46, IFT54,
IFT56, IFT70B, IFT74, IFT80, IFTAP, IGF1R, IGF2BP1, IGF2BP2, IGF2BP3, IGF2R, IGFALS, IGFBP3, IGFBP7, IGFLR1, IGHA2, IGHV3-16, IGKV2D-40, IGLV1-50, IGLV1-51, IGSF10, IGSF23, IK, IKBIP, IKBKB, IKBKE,
IKBKG, IKZF1, IKZF2, IKZF4, IL10RA, IL10RB, IL11, IL11RA, IL12RB2, IL13, IL16, IL17D, IL17RA, IL17RD, IL17RE, IL18BP, IL18R1, IL1RAPL2, IL20RB, IL23A, IL34, IL36R, IL4I1, IL5, IL5RA,
IL6R, ILDR1, ILF2, ILF3, ILK, ILKAP, ILRUN, IMMT, IMPA1, IMPA2, IMPDH1, IMPDH2, IMPG1, INAFM1, INAVA, INCENP, INF2, ING1, ING3, ING4, ING5, INKA1, INKA2, INO80, INO80B,
INO80B-WBP1, INO80E, INPP1, INPP5B, INPP5D, INPP5E, INPP5K, INPPL1, INSIG1, INSM2, INSR, INSYN2B, INTS1, INTS10, INTS11, INTS13, INTS14, INTS15, INTS2, INTS3, INTS6, INTS6L, INTS7, INTS8, INTS9,
INTU, INVS, IP6K2, IPCEF1, IPO4, IPO5, IPO7, IPO8, IPO9, IPPK, IQANK1, IQCC, IQCH, IQCN, IQGAP1, IQGAP2, IQGAP3, IQUB, IRAG1, IRAG2, IRAK1, IRAK1BP1, IRAK3, IREB2, IRF1,
IRF2BP1, IRF2BP2, IRF2BPL, IRF3, IRF5, IRF6, IRF7, IRF8, IRF9, IRGQ, IRS1, IRX5, ISCA1, ISG15, ISG20, ISG20L2, ISOC2, IST1, ISY1, ISYNA1, ITCH, ITFG1, ITFG2, ITGA10, ITGA2B,
ITGA3, ITGA4, ITGA5, ITGA7, ITGA9, ITGAD, ITGAE, ITGAL, ITGAX, ITGB1, ITGB1BP1, ITGB1BP2, ITGB2, ITGB3BP, ITGB5, ITGB7, ITIH3, ITIH4, ITPK1, ITPR1, ITPRID2, ITPRIP, ITSN1, IVD, IVNS1ABP,
IWS1, IZUMO1, IZUMO4, JADE1, JADE2, JAG1, JAG2, JAGN1, JAK2, JAM3, JARID2, JKAMP, JMJD1C, JMJD6, JMJD7, JMJD8, JMY, JOSD1, JOSD2, JPH1, JPT1, JPT2, JRK, JRKL, JSRP1,
JTB, JUN, JUND, KANK1, KANK2, KANSL1, KANSL1L, KANSL2, KANSL3, KARS1, KASH5, KAT2A, KAT2B, KAT5, KAT6A, KAT7, KAT8, KATNA1, KATNB1, KATNIP, KBTBD2, KBTBD4, KBTBD6, KBTBD7, KBTBD8,
KCMF1, KCNA6, KCNAB2, KCNAB3, KCNC3, KCNC4, KCND1, KCNH2, KCNH3, KCNIP2, KCNJ10, KCNJ13, KCNJ14, KCNK2, KCNK7, KCNMB4, KCNN2, KCNN3, KCNN4, KCNQ2, KCTD1, KCTD10, KCTD13, KCTD2, KCTD21,
KCTD5, KCTD6, KCTD9, KDELR1, KDM1A, KDM2A, KDM2B, KDM3A, KDM3B, KDM4A, KDM4B, KDM4C, KDM4D, KDM5A, KDM5B, KDM5C, KDM5D, KDM6B, KDM8, KEAP1, KGD4, KHDC1, KHDC4, KHDRBS2, KHK,
KHNYN, KHSRP, KIAA0586, KIAA0753, KIAA0825, KIAA0930, KIAA1614, KIAA1671, KIAA1958, KIF11, KIF18A, KIF18B, KIF20A, KIF22, KIF23, KIF27, KIF2C, KIF3B, KIF3C, KIF5B, KIF7, KIF9, KIFAP3, KIFBP, KIFC1,
KIFC2, KIFC3, KIR3DX1, KIZ, KLC1, KLC2, KLC4, KLF10, KLF11, KLF13, KLF16, KLF2, KLF4, KLF6, KLF7, KLHDC1, KLHDC2, KLHDC3, KLHDC4, KLHDC9, KLHL11, KLHL12, KLHL18, KLHL20, KLHL21,
KLHL23, KLHL24, KLHL26, KLHL27, KLHL3, KLHL32, KLHL35, KLHL36, KLHL41, KLHL42, KLHL7, KLK14, KLKB1, KMT2A, KMT2B, KMT2C, KMT2D, KMT2E, KMT5A, KMT5B, KMT5C, KNL1, KNOP1, KNSTRN, KNTC1,
KPNA1, KPNA2, KPNA6, KPNA7, KPNB1, KPTN, KRABD2, KRABD5, KREMEN2, KRI1, KRIT1, KRR1, KRT15, KRT18, KRT4, KRT7, KRT8, KRTAP10-1, KRTAP10-9, KRTAP19-3, KRTAP4-8, KRTAP5-6, KRTAP8-1, KRTAP9-8, KRTCAP2,
KRTCAP3, KTI12, KXD1, KYAT3, L1CAM, L2HGDH, L3HYPDH, L3MBTL1, L3MBTL3, LACTB2, LAD1, LAG3, LAIR1, LAMA3, LAMA5, LAMB1, LAMB4, LAMP1, LAMTOR1, LAMTOR3, LAMTOR4, LAMTOR5, LANCL1, LAP3, LARGE2,
LARP1, LARP4, LARP6, LARP7, LARS1, LARS2, LASP1, LAT, LAT2, LATS1, LAX1, LBH, LBHD1, LBR, LBX2, LCA5, LCE1B, LCN9, LCP1, LCP2, LCTL, LDHA, LDHAL6A, LDHB, LDHC,
LDLR, LDLRAP1, LEAP2, LEF1, LEFTY1, LEKR1, LEMD2, LENEP, LENG1, LENG8, LEPR, LEPROT, LETM1, LETM2, LETMD1, LFNG, LGALS1, LGALS4, LGALS7, LGALS8, LGALS9, LGI4, LGR6, LHFPL5, LHPP,
LHX3, LHX4, LIAS, LIG3, LIG4, LILRA4, LILRB1, LILRB3, LILRB4, LIMD1, LIMD2, LIME1, LIMK2, LIN37, LIN54, LIN7B, LIN9, LINGO3, LINS1, LIPE, LIPT2, LITAF, LITAFD, LIX1L, LLGL2,
LLPH, LMAN1L, LMAN2, LMLN, LMNA, LMNB1, LMNB2, LMNTD2, LMO2, LMO4, LMO7, LMOD2, LMTK1, LMTK2, LNP1, LOC102724159, LOC645967, LOC730098, LONP1, LONP2, LONRF1, LPAR2, LPAR6, LPCAT1, LPCAT3,
LPIN2, LPP, LPXN, LRBA, LRCH3, LRCH4, LRIG1, LRIG2, LRP11, LRP2BP, LRP3, LRP5L, LRP8, LRPPRC, LRR1, LRRC1, LRRC14, LRRC23, LRRC27, LRRC28, LRRC37A3, LRRC37B, LRRC41, LRRC42, LRRC46,
LRRC49, LRRC4B, LRRC57, LRRC59, LRRC61, LRRC71, LRRC74B, LRRC75A, LRRC75B, LRRC8B, LRRC8C, LRRC8D, LRRC8E, LRRD1, LRRFIP1, LRRFIP2, LRRIQ3, LRRK1, LRRN2, LRRN4CL, LRSAM1, LRTOMT, LRWD1, LSM1, LSM11,
LSM14A, LSM2, LSM4, LSM5, LSM7, LSMEM1, LSMEM2, LST1, LTAP1, LTB4R, LTB4R2, LTBP3, LTBP4, LTBR, LTC4S, LTF, LTK, LTO1, LTV1, LUC7L, LUC7L2, LUC7L3, LURAP1L, LVRN, LY6G5B,
LY6G5C, LY6G6C, LY6G6E, LY6K, LYL1, LYN, LYPD4, LYPD6, LYPLA2, LYPLAL1, LYRM2, LYRM7, LYSET, LYSMD1, LYST, LZTFL1, LZTR1, LZTS2, LZTS3, M1AP, M6PR, MAB21L3, MACF1, MACIR, MACROH2A1,
MAD1L1, MAD2L1BP, MADD, MAEA, MAF1, MAFF, MAFG, MAFK, MAGI2, MAGI3, MAGIX, MAGOH, MAGT1, MAIP1, MAK16, MALL, MALSU1, MALT1, MAMDC4, MAML1, MAML2, MAML3, MAMSTR, MAN1A2, MAN1B1,
MAN2A1, MAN2A2, MAN2B1, MAN2C1, MANBA, MANBAL, MAOA, MAP1A, MAP1LC3A, MAP1LC3B, MAP1LC3B2, MAP1S, MAP2, MAP2K2, MAP2K3, MAP3K10, MAP3K12, MAP3K14, MAP3K2, MAP3K3, MAP3K4, MAP3K6, MAP4K1, MAP4K2, MAP6D1,
MAP7, MAP7D1, MAP7D2, MAPK10, MAPK11, MAPK14, MAPK1IP1L, MAPK6, MAPK8IP2, MAPK8IP3, MAPKAP1, MAPKAPK5, MAPKBP1, MAPRE2, MAPRE3, MAPT, MARCHF1, MARCHF2, MARCHF3, MARCHF6, MARCHF7, MARF1, MARK1, MARK2, MARK3,
MARK4, MARS1, MARVELD2, MAST1, MAST2, MASTL, MAT2A, MATCAP1, MATCAP2, MATN1, MATN2, MATR3, MAU2, MAVS, MAZ, MBD1, MBD3, MBD4, MBD6, MBLAC1, MBLAC2, MBNL1, MBOAT7, MBP, MBTD1,
MBTPS1, MC1R, MCAM, MCAT, MCCC2, MCCD1, MCEE, MCFD2, MCL1, MCM10, MCM2, MCM3, MCM3AP, MCM4, MCM5, MCM7, MCM9, MCMBP, MCOLN1, MCOLN2, MCOLN3, MCPH1, MCRIP1, MCRIP2, MCRS1,
MCTS1, MCUB, MDC1, MDH1, MDH2, MDK, MDM2, MDM4, MDN1, MDP1, ME3, MEA1, MEAK7, MECP2, MECR, MED10, MED11, MED13, MED13L, MED15, MED16, MED17, MED18, MED19, MED20,
MED22, MED23, MED24, MED25, MED26, MED28, MED29, MED31, MED4, MED8, MED9, MEF2B, MEF2C, MEF2D, MEFV, MEGF11, MEGF8, MEGF9, MEI1, MEIOB, MEIOC, MEIS2, MELTF, MEMO1, MEPCE,
MEST, METAP1, METAP2, METRN, METTL1, METTL13, METTL15, METTL21A, METTL22, METTL23, METTL25, METTL25B, METTL26, METTL2A, METTL2B, METTL3, METTL8, METTL9, MEX3B, MEX3C, MFAP1, MFAP4, MFN1, MFN2, MFRP,
MFSD1, MFSD11, MFSD12, MFSD2A, MFSD2B, MFSD8, MGA, MGAT1, MGAT2, MGAT4B, MGLL, MGME1, MGRN1, MGST1, MGST3, MIA, MIA-RAB4B, MIA3, MIB1, MICAL1, MICAL2, MICAL3, MICALL1, MICALL2, MICB,
MICOS10, MICOS10-NBL1, MICOS13, MICU2, MID1, MIDEAS, MIDN, MIER1, MIER2, MIER3, MIF, MIF4GD, MIGA2, MIIP, MINDY1, MINDY2, MIOX, MIPEP, MIPOL1, MIR1915HG, MIS18A, MIS18BP1, MISFA, MITF, MIX23,
MIXL1, MKI67, MKLN1, MKNK1, MKNK2, MKRN1, MKRN2, MKRN2OS, MKS1, MLANA, MLC1, MLEC, MLF1, MLF2, MLH3, MLIP, MLKL, MLLT10, MLLT11, MLLT3, MLLT6, MLNR, MLPH, MLST8, MLX,
MLXIP, MLXIPL, MMACHC, MMP14, MMP17, MMP21, MMP24OS, MMP25, MMRN2, MMS19, MNAT1, MND1, MNMIP1, MNS1, MNT, MOAP1, MOB1A, MOB3A, MOB4, MOCS2, MOGS, MOK, MON2, MORC2, MORF4L1,
MORF4L2, MORN1, MORN3, MORN5, MOV10, MPC1, MPC1L, MPDU1, MPHOSPH10, MPHOSPH8, MPHOSPH9, MPI, MPIG6B, MPLKIP, MPND, MPP1, MPPE1, MPRIP, MPST, MPV17, MRAP, MRAS, MRC2, MRFAP1, MRI1,
MRM1, MRM2, MRM3, MRNIP, MROH1, MROH2A, MROH6, MROH7, MRPL10, MRPL11, MRPL12, MRPL13, MRPL14, MRPL15, MRPL16, MRPL17, MRPL18, MRPL19, MRPL20, MRPL21, MRPL24, MRPL27, MRPL28, MRPL33, MRPL34,
MRPL36, MRPL37, MRPL38, MRPL39, MRPL40, MRPL41, MRPL42, MRPL44, MRPL46, MRPL47, MRPL48, MRPL49, MRPL51, MRPL53, MRPL55, MRPL58, MRPL9, MRPS11, MRPS12, MRPS14, MRPS15, MRPS17, MRPS18B, MRPS18C, MRPS2,
MRPS21, MRPS22, MRPS23, MRPS24, MRPS25, MRPS26, MRPS27, MRPS28, MRPS30, MRPS31, MRPS34, MRPS35, MRPS5, MRPS7, MRRF, MRS2, MRTFA, MRTFB, MRTO4, MS4A6A, MS4A7, MSANTD3, MSANTD4, MSC, MSH2,
MSH4, MSH5, MSH6, MSI2, MSL1, MSL2, MSLN, MSLNL, MSMO1, MSMP, MSRA, MST1, MST1R, MSTO1, MT-ATP6, MT-CO1, MT-CO2, MT-CO3, MT-CYB, MT-ND1, MT-ND2, MT-ND3, MT-ND4, MT-ND4L, MT-ND5,
MT-ND6, MT2A, MTA1, MTA2, MTAP, MTARC1, MTBP, MTCH1, MTCL1, MTCL2, MTCP1, MTDH, MTERF3, MTERF4, MTF1, MTF2, MTFP1, MTFR1, MTFR1L, MTFR2, MTG1, MTG2, MTHFD1, MTHFD1L, MTHFD2,
MTHFR, MTHFS, MTIF2, MTIF3, MTLN, MTMR12, MTMR14, MTMR3, MTMR7, MTO1, MTOR, MTR, MTRES1, MTRF1, MTRF1L, MTRFR, MTRR, MTSS1, MTSS2, MTUS1, MTUS2, MTX1, MUC1, MUC20, MUC3A,
MUC6, MUS81, MUTYH, MVB12A, MVK, MVP, MX1, MXD1, MXD3, MXD4, MXI1, MXRA7, MXRA8, MYADM, MYB, MYBBP1A, MYBL1, MYBPC3, MYBPH, MYC, MYCBP, MYCBP2, MYCBPAP, MYCL, MYDGF,
MYG1, MYH15, MYH7B, MYH9, MYL11, MYL12A, MYL12B, MYL3, MYL5, MYL6, MYL6B, MYL7, MYLIP, MYLK, MYLK2, MYMK, MYNN, MYO15B, MYO16, MYO18A, MYO19, MYO1A, MYO1B, MYO1C, MYO1E,
MYO1F, MYO1G, MYO1H, MYO6, MYO7A, MYO9B, MYOCOS, MYOM2, MYORG, MYPOP, MYRF, MYSM1, MYZAP, MZB1, MZF1, N4BP1, N4BP2, N4BP2L2, NAA10, NAA15, NAA20, NAA25, NAA38, NAA40, NAA50,
NAA60, NAA80, NAAA, NAALADL1, NAB1, NAB2, NABP1, NABP2, NACA, NACC1, NACC2, NADK, NADSYN1, NAE1, NAGK, NAGPA, NAGS, NANOS1, NANP, NANS, NAP1L1, NAP1L4, NAP1L5, NAPB, NAPEPLD,
NAPRT, NARF, NARS1, NASP, NAT1, NAT10, NAT14, NAT9, NAV1, NAV3, NAXE, NBAS, NBEAL2, NBN, NBPF1, NBPF12, NBR1, NCAPD2, NCAPD3, NCAPG, NCAPG2, NCBP2, NCBP2AS2, NCEH1, NCKAP1L,
NCKIPSD, NCLN, NCOA2, NCOA4, NCOA5, NCOA6, NCOR1, NCOR2, NCR2, NCR3, NCR3LG1, NCSTN, NDC1, NDC80, NDE1, NDEL1, NDRG1, NDRG4, NDST2, NDUFA10, NDUFA11, NDUFA13, NDUFA2, NDUFA3, NDUFA5,
NDUFA6, NDUFA7, NDUFA8, NDUFAB1, NDUFAF1, NDUFAF3, NDUFAF5, NDUFAF6, NDUFAF7, NDUFB10, NDUFB2, NDUFB3, NDUFB5, NDUFB6, NDUFB7, NDUFB9, NDUFC1, NDUFC2, NDUFC2-KCTD14, NDUFS1, NDUFS2, NDUFS3, NDUFS4, NDUFS5, NDUFS7,
NDUFS8, NDUFV1, NDUFV2, NDUFV3, NEB, NECAB2, NECAB3, NECTIN2, NEDD8, NEDD8-MDP1, NEFM, NEIL1, NEK10, NEK11, NEK3, NEK6, NEK8, NEK9, NELFA, NELFCD, NELFE, NEMF, NEMP1, NET1, NEU3,
NEU4, NEURL2, NEURL4, NEXN, NF1, NFAT5, NFATC2IP, NFATC3, NFE2L1, NFE2L2, NFE2L3, NFIA, NFIB, NFIC, NFIL3, NFIX, NFKB1, NFKB2, NFKBIA, NFKBIB, NFKBID, NFKBIL1, NFKBIZ, NFRKB, NFS1,
NFU1, NFX1, NFYA, NFYC, NGDN, NGEF, NGLY1, NHEJ1, NHERF1, NHSL1, NHSL3, NIBAN1, NIBAN2, NIBAN3, NICN1, NID2, NIF3L1, NIFK, NIM1K, NIN, NIP7, NIPAL2, NIPBL, NIPSNAP2, NIPSNAP3B,
NISCH, NIT1, NKAIN4, NKIRAS1, NKIRAS2, NKPD1, NKTR, NKX3-1, NLE1, NLGN3, NLRC3, NLRC5, NLRP3, NLRP4, NLRP5, NMB, NME1, NME2, NME3, NME4, NME6, NME7, NME9, NMRAL1, NMRK1,
NMT1, NMT2, NNMT, NOB1, NOC2L, NOCT, NODAL, NOL11, NOL12, NOL3, NOL4L, NOL7, NOL8, NOLC1, NOM1, NONO, NOP14, NOP16, NOP2, NOP53, NOP56, NOP58, NOP9, NOS3, NOSIP,
NOTCH1, NOTCH2, NOTUM, NOXA1, NOXO1, NPAS1, NPAT, NPB, NPC1, NPDC1, NPEPL1, NPFF, NPHP1, NPHP3, NPHP4, NPL, NPLOC4, NPM1, NPM3, NPPA, NPR1, NPRL2, NPRL3, NQO1, NR1D2,
NR1H2, NR1H3, NR1I3, NR2C2, NR2C2AP, NR2F1, NR2F2, NR4A1, NR4A2, NR6A1, NRAS, NRBP1, NRDC, NRDE2, NREP, NRG2, NRG4, NRIP1, NRROS, NRSN2, NRXN2, NSD1, NSD2, NSD3, NSDHL,
NSF, NSFL1C, NSL1, NSMAF, NSMCE2, NSMCE4A, NSMF, NSUN2, NSUN3, NSUN4, NT5C, NT5C1B, NT5C2, NT5DC1, NT5DC2, NT5E, NTAN1, NTHL1, NTM, NTMT1, NTN3, NTRK1, NUB1, NUBP1, NUBP2,
NUBPL, NUCB1, NUCB2, NUCKS1, NUCLEOLIN, NUDC, NUDCD1, NUDCD2, NUDCD3, NUDT1, NUDT15, NUDT16L1, NUDT17, NUDT18, NUDT2, NUDT22, NUDT4, NUDT4B, NUDT6, NUDT8, NUDT9, NUF2, NUFIP1, NUFIP2, NUMA1,
NUMB, NUMBL, NUP107, NUP133, NUP155, NUP160, NUP188, NUP205, NUP210, NUP210L, NUP214, NUP35, NUP37, NUP42, NUP43, NUP50, NUP54, NUP62, NUP85, NUP88, NUP98, NUSAP1, NUTF2, NUTM2G, NVL,
NXF1, NXN, NXPE3, NXT1, NXT2, NYAP1, OAF, OARD1, OAS2, OAZ1, OAZ2, OAZ3, OBP2A, OBP2B, OBSCN-AS1, OBSL1, OCIAD1, ODAD3, ODC1, ODF1, ODF2, ODR4, OGA, OGFOD1, OGFOD2,
OGFR, OGG1, OGT, OIP5, OLA1, OLFM2, OLFML3, OLIG3, OMG, ONECUT1, OOEP, OPA1, OPLAH, OPN1SW, OPRM1, OR2B11, ORAI2, ORAI3, ORC1, ORC2, ORC3, ORC6, ORM2, ORMDL1, ORMDL2,
ORMDL3, OS9, OSBPL10, OSBPL11, OSBPL2, OSBPL5, OSBPL7, OSBPL9, OSCAR, OSCP1, OSER1, OSGEP, OSGEPL1, OSGIN1, OSGIN2, OSR2, OSTC, OSTF1, OTUB1, OTUD4, OTUD5, OTUD6B, OTUD7A, OTUD7B, OTULIN,
OTULINL, OTX1, OVCA2, OVCH1, OXA1L, OXCT2, OXLD1, OXSM, OXSR1, P2RX1, P2RX2, P2RX5, P2RX6, P2RY8, P3H1, P3H3, P3H4, P4HB, P4HTM, PA2G4, PAAF1, PAAT, PABPC1, PABPC1L, PABPC4,
PABPN1, PABPN1L, PACC1, PACRG, PACS1, PACS2, PACSIN3, PAF1, PAFAH1B2, PAFAH2, PAGR1, PAH, PAICS, PAIP1, PAIP2, PAK1, PAK2, PAK4, PAK6, PALB2, PALM2AKAP2, PAM16, PAN2, PAN3, PANK2,
PANK3, PANK4, PANO1, PAPLN, PAPOLA, PAQR4, PAQR6, PAQR9, PARD6A, PARK7, PARL, PARN, PARP1, PARP10, PARP15, PARP2, PARP4, PARVB, PARVG, PASK, PATL2, PATZ1, PAWR, PAXBP1, PAXIP1,
PBLD, PBRM1, PBX1, PBX2, PBX3, PBX4, PBXIP1, PC, PCBD2, PCBP1, PCBP2, PCBP3, PCBP4, PCCA, PCDH1, PCDH17, PCED1B, PCF11, PCGF1, PCGF2, PCGF3, PCID2, PCIF1, PCK2, PCLAF,
PCLO, PCM1, PCMTD1, PCMTD2, PCNP, PCNT, PCNX2, PCNX3, PCNX4, PCP2, PCSK7, PCTP, PCYOX1L, PCYT1A, PCYT2, PDAP1, PDCD10, PDCD11, PDCD2, PDCD2L, PDCD4, PDCD5, PDCD6, PDCD6IP, PDCD7,
PDE11A, PDE1B, PDE2A, PDE4A, PDE4B, PDE4C, PDE4D, PDE6A, PDE6B, PDE6D, PDE6G, PDE7A, PDE8A, PDF, PDGFC, PDGFRB, PDHB, PDIA4, PDIA5, PDIK1L, PDK1, PDK2, PDLIM2, PDLIM7, PDP1,
PDP2, PDS5A, PDS5B, PDSS2, PDXDC1, PDXK, PDXP, PDZD2, PDZD7, PDZD8, PDZD9, PDZRN3, PEA15, PEAK3, PEBP4, PELP1, PEPD, PER1, PER2, PER3, PES1, PEX1, PEX11B, PEX11G, PEX12,
PEX13, PEX16, PEX19, PEX2, PEX3, PEX39, PEX5, PEX6, PFAS, PFDN2, PFDN5, PFDN6, PFKFB2, PFKFB3, PFKFB4, PFKL, PFKP, PFN1, PFN2, PFN4, PGAM1, PGAM2, PGAM5, PGAP2, PGAP6,
PGBD2, PGBD4, PGD, PGF, PGGT1B, PGK1, PGLS, PGLYRP1, PGM2L1, PGM3, PGP, PGPEP1L, PGRMC2, PGS1, PHACTR2, PHACTR3, PHACTR4, PHAF1, PHB1, PHB2, PHC1, PHC2, PHC3, PHF1, PHF10,
PHF11, PHF12, PHF13, PHF14, PHF19, PHF2, PHF20, PHF21B, PHF23, PHF3, PHF5A, PHF7, PHF8, PHGDH, PHIP, PHKB, PHKG1, PHKG2, PHLDA1, PHLDB1, PHLDB2, PHLDB3, PHOSPHO2, PHOX2A, PHPT1,
PHRF1, PHTF1, PHTF2, PHYHD1, PHYHIP, PHYKPL, PI16, PI4KA, PI4KB, PIBF1, PICALM, PICK1, PIDD1, PIERCE1, PIEZO1, PIF1, PIGB, PIGBOS1, PIGF, PIGG, PIGK, PIGL, PIGN, PIGO, PIGP,
PIGQ, PIGS, PIGV, PIGW, PIGX, PIH1D1, PIK3CB, PIK3CD, PIK3R1, PIK3R2, PIK3R3, PIK3R4, PIKFYVE, PILRA, PILRB, PIM1, PIM2, PIN1, PINK1, PINX1, PIP4K2B, PIP4P1, PIP4P2, PIP5K1A, PIP5KL1,
PIPOX, PISD, PITHD1, PITPNM1, PITRM1, PIWIL2, PIWIL4, PJA2, PJVK, PKD1, PKD2, PKIB, PKIG, PKM, PKMYT1, PKN1, PKN2, PKN3, PKNOX1, PKP3, PKP4, PLA2G4B, PLA2G4C, PLA2G4F, PLA2G6,
PLAAT4, PLAC8, PLAC9, PLAG1, PLAGL1, PLAGL2, PLAT, PLAUR, PLCB2, PLCB3, PLCB4, PLCD1, PLCD3, PLCD4, PLCG1, PLCG2, PLCH1, PLCXD1, PLD3, PLD4, PLEC, PLEK2, PLEKHA1, PLEKHA4, PLEKHA5,
PLEKHA6, PLEKHA8, PLEKHB1, PLEKHD1, PLEKHF2, PLEKHG1, PLEKHG2, PLEKHG3, PLEKHG4, PLEKHG5, PLEKHG6, PLEKHH1, PLEKHH2, PLEKHH3, PLEKHJ1, PLEKHM1, PLEKHM2, PLEKHM3, PLEKHN1, PLEKHO1, PLEKHO2, PLIN2, PLIN3, PLK1, PLK2,
PLK3, PLK4, PLOD1, PLOD2, PLOD3, PLPBP, PLPP5, PLPPR1, PLPPR2, PLPPR3, PLPPR4, PLSCR2, PLXDC1, PLXNA1, PLXNB1, PLXNB2, PLXNB3, PLXNC1, PM20D2, PMAIP1, PMEL, PMEPA1, PMF1, PMFBP1, PML,
PMM1, PMPCA, PMPCB, PMS1, PMS2, PNISR, PNKD, PNKP, PNLDC1, PNMA1, PNN, PNO1, PNOC, PNP, PNPLA1, PNPLA2, PNPLA3, PNPLA7, PNPLA8, PNPT1, PNRC1, PNRC2, POC1B, PODN, PODNL1,
PODXL, POFUT1, POFUT2, POFUT3, POFUT4, POGK, POGLUT3, POGZ, POLA2, POLB, POLD1, POLD2, POLD3, POLDIP3, POLE, POLE2, POLE3, POLE4, POLG, POLG2, POLH, POLK, POLM, POLN, POLQ,
POLR1A, POLR1B, POLR1C, POLR1D, POLR1E, POLR1G, POLR2A, POLR2B, POLR2C, POLR2D, POLR2E, POLR2F, POLR2G, POLR2H, POLR2J3, POLR2L, POLR2M, POLR3A, POLR3B, POLR3C, POLR3D, POLR3E, POLR3G, POLR3H, POLR3K,
POLRMT, POM121, POM121C, POMK, POMP, POMT1, POMT2, POMZP3, PON2, POP4, POP5, POPDC1, POPDC2, POPDC3, POR, POTEH, POU2F1, POU2F2, POU2F3, POU3F1, POU5F2, PPA2, PPAN, PPARD, PPARG,
PPARGC1B, PPAT, PPCDC, PPCS, PPFIA1, PPFIA3, PPFIA4, PPHLN1, PPIA, PPIB, PPIC, PPIE, PPIH, PPIL2, PPIL3, PPIL4, PPIL6, PPIP5K2, PPL, PPM1A, PPM1B, PPM1F, PPM1G, PPM1M, PPM1N,
PPOX, PPP1CA, PPP1CC, PPP1R10, PPP1R11, PPP1R12A, PPP1R12B, PPP1R12C, PPP1R13L, PPP1R14B, PPP1R15A, PPP1R15B, PPP1R16A, PPP1R18, PPP1R1C, PPP1R2, PPP1R21, PPP1R27, PPP1R35, PPP1R37, PPP1R3B, PPP1R3D, PPP1R42, PPP1R7, PPP1R8,
PPP1R9B, PPP2CB, PPP2R1A, PPP2R1B, PPP2R2A, PPP2R3B, PPP2R3C, PPP2R5A, PPP2R5B, PPP2R5C, PPP2R5D, PPP2R5E, PPP3CA, PPP3CC, PPP3R1, PPP4C, PPP4R1, PPP4R3A, PPP4R3B, PPP5C, PPP5D1P, PPP6R1, PPP6R2, PPP6R3, PPT1,
PPT2, PPWD1, PRADC1, PRAF2, PRAM1, PRAP1, PRB4, PRC1, PRCC, PRCD, PRDM10, PRDM11, PRDM15, PRDM2, PRDM4, PRDM8, PRDM9, PRDX1, PRDX2, PRDX5, PRDX6, PRELID1, PREPL, PRICKLE1, PRIMPOL,
PRKAA1, PRKAB1, PRKACA, PRKACB, PRKAG1, PRKAR1A, PRKCG, PRKCH, PRKCI, PRKCSH, PRKCZ, PRKD2, PRKDC, PRKG2, PRKN, PRKRA, PRKRIP1, PRMT1, PRMT2, PRMT2IP, PRMT3, PRMT5, PRMT6, PRMT7, PROB1,
PROC, PROCA1, PRORP, PROSER1, PROX1, PROZ, PRP4K, PRPF18, PRPF19, PRPF3, PRPF31, PRPF38A, PRPF38B, PRPF40A, PRPF40B, PRPF8, PRPS1, PRPSAP1, PRPSAP2, PRR11, PRR12, PRR14, PRR14L, PRR19, PRR22,
PRR25, PRR3, PRR34, PRR4, PRR5, PRR5-ARHGAP8, PRR7, PRRC2A, PRRC2B, PRRC2C, PRRG2, PRRT1, PRRT2, PRRT3, PRSS12, PRSS23, PRSS3, PRSS53, PRSS57, PRSS8, PRTG, PRTN3, PRUNE1, PRUNE2, PRX,
PRXL2C, PSAT1, PSCA, PSD, PSD3, PSD4, PSEN1, PSMA1, PSMA3, PSMA4, PSMA5, PSMA6, PSMA7, PSMB10, PSMB3, PSMB4, PSMB5, PSMB8, PSMB9, PSMC1, PSMC2, PSMC3, PSMC3IP, PSMC4, PSMC5,
PSMC6, PSMD1, PSMD11, PSMD12, PSMD14, PSMD2, PSMD3, PSMD4, PSMD5, PSMD6, PSMD7, PSMD8, PSMD9, PSME1, PSME3, PSME4, PSMF1, PSMG1, PSMG2, PSORS1C1, PSPC1, PSPH, PSPN, PSRC1, PSTK,
PSTPIP1, PSTPIP2, PTAFR, PTBP1, PTBP2, PTBP3, PTCD1, PTCD3, PTCH1, PTCH2, PTDSS1, PTDSS2, PTEN, PTGER3, PTGER4, PTGES3, PTGES3L, PTGR1, PTGR3, PTGS2, PTH2R, PTK2, PTK2B, PTK7, PTMA,
PTMS, PTOV1, PTP4A1, PTP4A2, PTPA, PTPMT1, PTPN1, PTPN12, PTPN13, PTPN14, PTPN18, PTPN22, PTPN23, PTPN6, PTPN7, PTPN9, PTPRA, PTPRC, PTPRCAP, PTPRF, PTPRG, PTPRH, PTPRM, PTRH2, PTRHD1,
PTTG1, PTTG1IP, PUF60, PUM1, PUM2, PURA, PURB, PUS1, PUS10, PUS3, PUSL1, PWP1, PWWP2A, PWWP3A, PXDNL, PXK, PXMP2, PXN, PXT1, PYCARD, PYCR2, PYCR3, PYGB, PYGL, PYGM,
PYGO2, PYM1, PYROXD2, QARS1, QKI, QNG1, QPCTL, QPRT, QRFP, QRFPR, QRICH1, QSER1, QSOX1, QTGAL, QTRT1, QTRT2, R3HCC1, R3HDM1, R3HDM2, RAB11A, RAB11FIP1, RAB11FIP5, RAB12, RAB14, RAB15,
RAB1B, RAB20, RAB21, RAB23, RAB24, RAB25, RAB26, RAB27A, RAB29, RAB2A, RAB33B, RAB35, RAB39A, RAB3GAP2, RAB40B, RAB40C, RAB43, RAB4A, RAB4B, RAB5A, RAB5B, RAB5IF, RAB6A, RAB7A, RAB7B,
RAB8A, RAB9A, RABAC1, RABEP2, RABGAP1, RABGAP1L, RABGEF1, RABGGTB, RABIF, RABL2B, RABL3, RABL6, RAC1, RAC3, RACGAP1, RACK1, RAD1, RAD21, RAD23A, RAD23B, RAD50, RAD51, RAD51AP2, RAD51D, RAD52,
RAD54B, RAD54L, RAD9A, RAD9B, RAET1L, RAF1, RAG1, RAI1, RALB, RALBP1, RALGAPA1, RALGDS, RALGPS2, RALY, RALYL, RAMAC, RAMP1, RAN, RANBP1, RANBP10, RANBP17, RANBP2, RANBP3, RANGAP1, RANGRF,
RAP1A, RAP1GAP, RAP1GAP2, RAP2C, RAPGEF3, RAPGEF5, RAPGEF6, RAPGEFL1, RARA, RARG, RARS1, RARS2, RASA1, RASA4, RASAL2, RASD1, RASGRF1, RASGRP1, RASGRP2, RASGRP4, RASIP1, RASL10B, RASL11A, RASL11B, RASSF1
